ATXN1 (Homo sapiens): relations recorded in MSigDB transcription factor motif sets

ATXN1 has its expression controlled by AR; E2F1; ETS2; FOXF2; FOXO4; GATA1; GTF2A1; GTF2A2; HAND1; HLF; HSF2; JUN; MEF2A; NFIL3; NR1H4; NR3C1; PAX4; PITX2; SP1; SRY; TBP; TCF3; TEF; ZEB1.